Gene list: PMC2834757__F9
Species: Homo sapiens
Database: Harmonizome dataset PFOCR Pathway Figure Associations 2024
Description: Upregulation of SOCS-3 and PIAS-3 Impairs IL-12-Mediated Interferon-Gamma Response in CD56+ T Cells in HCV-Infected Heroin Users (Pathway Figure Optical Character Recognition, )
Study: PMC2834757
Link: https://pfocr.wikipathways.org/figures/PMC2834757__F9.html
Set type: pathway
Association: protein-pathway associations extracted from figures in published literature
Measurement: association by literature curation

Genes (9):
- IL12RB1 (interleukin 12 receptor subunit beta 1)
- JAK2 (Janus kinase 2)
- PIAS3 (protein inhibitor of activated STAT 3)
- RB1 (RB transcriptional corepressor 1)
- SOCS3 (suppressor of cytokine signaling 3)
- STAT1 (signal transducer and activator of transcription 1)
- STAT3 (signal transducer and activator of transcription 3)
- STAT4 (signal transducer and activator of transcription 4)
- TYK2 (tyrosine kinase 2)
